microRNA set: Lymphoma
Species: Homo sapiens
Database: miEAA, HMDD precursor

microRNAs (82):
- hsa-mir-224
- hsa-mir-210
- hsa-mir-664b
- hsa-mir-31
- hsa-mir-135a-1
- hsa-mir-135b
- hsa-mir-26a-1
- hsa-mir-218-2
- hsa-mir-550a-1
- hsa-mir-383
- hsa-mir-23b
- hsa-mir-139
- hsa-mir-466
- hsa-mir-20b
- hsa-mir-126
- hsa-mir-146a
- hsa-mir-26a-2
- hsa-mir-342
- hsa-mir-29c
- hsa-mir-21
- hsa-mir-539
- hsa-mir-24-1
- hsa-mir-127
- hsa-mir-155
- hsa-mir-18b
- hsa-mir-150
- hsa-mir-138-2
- hsa-mir-122
- hsa-mir-204
- hsa-mir-200a
- hsa-mir-629
- hsa-mir-494
- hsa-mir-92a-1
- hsa-mir-22
- hsa-mir-4736
- hsa-mir-181a-2
- hsa-mir-135a-2
- hsa-mir-193b
- hsa-let-7d
- hsa-mir-504
- hsa-mir-221
- hsa-mir-10b
- hsa-mir-19b-2
- hsa-mir-499a
- hsa-mir-203a
- hsa-mir-92b
- hsa-mir-345
- hsa-mir-518b
- hsa-mir-4739
- hsa-mir-93
- hsa-mir-200b
- hsa-mir-133b
- hsa-mir-363
- hsa-mir-222
- hsa-mir-486-1
- hsa-mir-143
- hsa-mir-664a
- hsa-mir-17
- hsa-mir-16-2
- hsa-mir-497
- hsa-mir-550a-2
- hsa-mir-15a
- hsa-mir-184
- hsa-mir-1275
- hsa-mir-125a
- hsa-mir-18a
- hsa-mir-16-1
- hsa-mir-142
- hsa-mir-20a
- hsa-mir-124-1
- hsa-mir-19b-1
- hsa-mir-377
- hsa-mir-520a
- hsa-mir-138-1
- hsa-mir-19a
- hsa-mir-92a-2
- hsa-mir-200c
- hsa-mir-101-1
- hsa-mir-101-2
- hsa-mir-708
- hsa-mir-27b
- hsa-mir-218-1
